Gene list: xbp1s
Species: Homo sapiens
Database: Harmonizome dataset GeneRIF Biological Term Annotations
Set type: biological term
Association: gene-biological term associations from literature-supported statements describing functions of genes
Measurement: association by literature curation

Genes (10):
- ATF6 (activating transcription factor 6)
- CALR (calreticulin)
- CDK1 (cyclin dependent kinase 1)
- CDK5 (cyclin dependent kinase 5)
- DDIT3 (DNA damage inducible transcript 3)
- ERO1A (endoplasmic reticulum oxidoreductase 1 alpha)
- HEPN1 (hepatocellular carcinoma, down-regulated 1)
- HSPA5 (heat shock protein family A (Hsp70) member 5)
- SIRT1 (sirtuin 1)
- XBP1 (X-box binding protein 1)
